Organism: Homo sapiens
Source: Enrichr library Rare Diseases GeneRIF Gene Lists
Set type: genes associated with a disease
Resource: https://www.ncbi.nlm.nih.gov/gene/about-generif

Genes (24):
- AUTS2 (activator of transcription and developmental regulator AUTS2)
- BTBD9 (BTB domain containing 9)
- C9orf72 (C9orf72-SMCR8 complex subunit)
- CNTNAP2 (contactin associated protein 2)
- DRD1 (dopamine receptor D1)
- DRD2 (dopamine receptor D2)
- DRD3 (dopamine receptor D3)
- DRD4 (dopamine receptor D4)
- IL17A (interleukin 17A)
- IL1B (interleukin 1 beta)
- IMMP2L (inner mitochondrial membrane peptidase subunit 2)
- LRRK2 (leucine rich repeat kinase 2)
- MAOA (monoamine oxidase A)
- MAOB (monoamine oxidase B)
- MAP2K5 (mitogen-activated protein kinase kinase 5)
- MEIS1 (Meis homeobox 1)
- MIR330 (microRNA 330)
- NTS (neurotensin)
- PTPRD (protein tyrosine phosphatase receptor type D)
- RBFOX1 (RNA binding fox-1 homolog 1)
- SKOR1 (SKI family transcriptional corepressor 1)
- SLC11A2 (solute carrier family 11 member 2)
- SLC1A2 (solute carrier family 1 member 2)
- TEF (TEF transcription factor, PAR bZIP family member)

Gene list: Restless legs syndrome susceptibility to 2
